GO term: NAADP-sensitive calcium-release channel activity
Species: Bos taurus
Database: Gene Ontology annotations
Description: Enables the transmembrane transfer of a calcium ion by a channel that opens when nicotinic acid adenine dinucleotide phosphate (NAADP) has been bound by the channel complex or one of its constituent parts.
Identifier: GO:0072345
Parent terms: is a intracellularly gated calcium channel activity
Aspect: molecular function
Evidence codes: IBA biological aspect of ancestor; IEA electronic annotation

Genes annotated directly (2):
- MCOLN1 (mucolipin TRP cation channel 1): enables, IBA
- TPCN2 (two pore segment channel 2): enables, IEA
